Brain - Cortex Female 70-79
Homo sapiens, Enrichr library GTEx Tissues V8 2023

Set type: genes expressed above or below average in a tissue or tissue sample
Resource: https://gtexportal.org/home/

Up-regulated or higher (100):
- BAALC (BAALC binder of MAP3K1 and KLF4)
- COL20A1 (collagen type XX alpha 1 chain)
- LZTS1 (leucine zipper tumor suppressor 1)
- PNMA6A (PNMA family member 6A)
- FXYD7 (FXYD domain containing ion transport regulator 7)
- FOXD4L6 (forkhead box D4 like 6)
- HHIPL1 (HHIP like 1)
- RORB (RAR related orphan receptor B)
- SNCB (synuclein beta)
- UNC13C (unc-13 homolog C)
- NGB (neuroglobin)
- KCNH3 (potassium voltage-gated channel subfamily H member 3)
- CACNG5 (calcium voltage-gated channel auxiliary subunit gamma 5)
- CTNNA2 (catenin alpha 2)
- CRYGA (crystallin gamma A)
- C2CD4C (C2 calcium dependent domain containing 4C)
- DBX2 (developing brain homeobox 2)
- DBNDD1 (dysbindin domain containing 1)
- FSD1 (fibronectin type III and SPRY domain containing 1)
- GRM2 (glutamate metabotropic receptor 2)
- RAPGEF4 (Rap guanine nucleotide exchange factor 4)
- ADGRB2 (adhesion G protein-coupled receptor B2)
- UNC5A (unc-5 netrin receptor A)
- ENHO (energy homeostasis associated)
- MAPK8IP2 (mitogen-activated protein kinase 8 interacting protein 2)
- CDH20 (cadherin 20)
- PALM (paralemmin)
- SOHLH1 (spermatogenesis and oogenesis specific basic helix-loop-helix 1)
- MLC1 (modulator of VRAC current 1)
- ZDHHC22 (zDHHC palmitoyltransferase 22)
- LHX2 (LIM homeobox 2)
- LRFN2 (leucine rich repeat and fibronectin type III domain containing 2)
- NCAN (neurocan)
- TSPOAP1 (TSPO associated protein 1)
- ALDOC (aldolase, fructose-bisphosphate C)
- TBR1 (T-box brain transcription factor 1)
- NANOS3 (nanos C2HC-type zinc finger 3)
- CSAG1 (chondrosarcoma associated gene 1)
- CCK (cholecystokinin)
- SNPH (syntaphilin)
- PLEKHM2 (pleckstrin homology and RUN domain containing M2)
- NAGPA (N-acetylglucosamine-1-phosphodiester alpha-N-acetylglucosaminidase)
- FEZF2 (FEZ family zinc finger 2)
- SFXN5 (sideroflexin 5)
- OLFM1 (olfactomedin 1)
- ALDH6A1 (aldehyde dehydrogenase 6 family member A1)
- CRB1 (crumbs cell polarity complex component 1)
- MRO (maestro)
- RASL10A (RAS like family 10 member A)
- GRIN1 (glutamate ionotropic receptor NMDA type subunit 1)
- SYN1 (synapsin I)
- PRKAR1B (protein kinase cAMP-dependent type I regulatory subunit beta)
- RLBP1 (retinaldehyde binding protein 1)
- KIF5C (kinesin family member 5C)
- ELFN2 (extracellular leucine rich repeat and fibronectin type III domain containing 2)
- CRB2 (crumbs cell polarity complex component 2)
- ABHD8 (abhydrolase domain containing 8)
- TESPA1 (thymocyte expressed, positive selection associated 1)
- LCN15 (lipocalin 15)
- GABRG1 (gamma-aminobutyric acid type A receptor subunit gamma1)
- ITPKA (inositol-trisphosphate 3-kinase A)
- KIF1A (kinesin family member 1A)
- CABP1 (calcium binding protein 1)
- GALNT8 (polypeptide N-acetylgalactosaminyltransferase 8)
- GPR37L1 (G protein-coupled receptor 37 like 1)
- SLC25A18 (solute carrier family 25 member 18)
- POU6F2 (POU class 6 homeobox 2)
- STX1A (syntaxin 1A)
- RIMS2 (regulating synaptic membrane exocytosis 2)
- NRGN (neurogranin)
- CHRM1 (cholinergic receptor muscarinic 1)
- FAM107A (family with sequence similarity 107 member A)
- ADGRA1 (adhesion G protein-coupled receptor A1)
- STOX1 (storkhead box 1)
- KCNN1 (potassium calcium-activated channel subfamily N member 1)
- TTYH1 (tweety family member 1)
- RNF208 (ring finger protein 208)
- ANKRD24 (ankyrin repeat domain 24)
- CDIP1 (cell death inducing p53 target 1)
- KCNS1 (potassium voltage-gated channel modifier subfamily S member 1)
- APC2 (APC regulator of Wnt signaling pathway 2)
- HEPACAM (hepatic and glial cell adhesion molecule)
- EIF4E1B (eukaryotic translation initiation factor 4E family member 1B)
- LINGO1 (leucine rich repeat and Ig domain containing 1)
- BTBD2 (BTB domain containing 2)
- FAM163B (family with sequence similarity 163 member B)
- BHLHA9 (basic helix-loop-helix family member a9)
- MCF2L2 (MCF.2 cell line derived transforming sequence-like 2)
- MGAT5B (alpha-1,6-mannosylglycoprotein 6-beta-N-acetylglucosaminyltransferase B)
- BRINP2 (BMP/retinoic acid inducible neural specific 2)
- SNX32 (sorting nexin 32)
- SLC39A12 (solute carrier family 39 member 12)
- CAMK2A (calcium/calmodulin dependent protein kinase II alpha)
- SCG3 (secretogranin III)
- WNT7A (Wnt family member 7A)
- CABLES1 (Cdk5 and Abl enzyme substrate 1)
- C1QL2 (complement C1q like 2)
- COL26A1 (collagen type XXVI alpha 1 chain)
- KIF5A (kinesin family member 5A)
- ADGRB1 (adhesion G protein-coupled receptor B1)
